Regulator (lncRNA or gene): Chaer (cardiac hypertrophy associated epigenetic regulator 1)
Species: Homo sapiens
Database: LncTarD

Positively regulated targets (1):
- PRC2: Atherosclerosis, cell proliferation(+);apoptosis process(-); PMID 31539156
